# long QT syndrome 9

Organism: Rattus norvegicus
Source: Alliance of Genome Resources disease annotations
Evidence codes: IEA electronic annotation

A long QT syndrome that has material basis in mutation of the CAV3 gene on chromosome 3p25.3.

Associated genes (1):
- Cav3 (caveolin 3): implicated via orthology, IEA based on CAV3 (Hsa)

Identifier: DOID:0110650
Synonyms: Long Qt Syndrome 2-9; LQT9
Parent terms: is a autosomal dominant disease; is a digenic disease; is a long QT syndrome
